MP_ABNORMAL_T_CELL_SELECTION
Mus musculus, MSigDB 2026.2.Mm, Mammalian Phenotype Ontology

any anomaly in the process through which T cells that express T cell receptors that are restricted by self MHC protein complexes and tolerant to self antigens are selected for further maturation

Exact source: MP:0004917

Members (27):
Ccl21a, Cd40lg, Cd74, Cd8a, Cyrib, Elk4, Fas, Fyn, H2-DMa, Il2rb, Il6st, Immp2l, Itk, Lat, Lcp2, Lrrc8a, Prkcq, Ptpn2, Ptprc, Rasgrp1, Themis, Tnfrsf11a, Tnfrsf25, Tnfsf10, Tox,
Vav1, Zap70
